GO term: fructose biosynthetic process
Species: Mus musculus
Database: Gene Ontology annotations
Description: The chemical reactions and pathways resulting in the formation of fructose, the ketohexose arabino-2-hexulose.
Identifier: GO:0046370
Synonyms: fructose anabolism; fructose biosynthesis; fructose formation; fructose synthesis
Parent terms: is a fructose metabolic process; is a hexose biosynthetic process
Aspect: biological process
Evidence codes: IBA biological aspect of ancestor; IDA direct assay; IEA electronic annotation; IMP mutant phenotype; ISO sequence orthology

Genes annotated directly (3):
- Sord (sorbitol dehydrogenase): involved in, IDA PMID:18799757; IMP PMID:9604875; IBA; IEA; 1 more
- Akr1b1 (aldo-keto reductase family 1 member B): involved in, IMP PMID:17727625; IMP PMID:29238976
- Gnpda1 (glucosamine-6-phosphate deaminase 1): acts upstream of or within, ISO PMID:12965206
